Gene list: bmpr1a
Species: Homo sapiens
Database: Harmonizome dataset GeneRIF Biological Term Annotations
Description: bone morphogenetic protein receptor, type IA. The bone morphogenetic protein (BMP) receptors are a family of transmembrane serine/threonine kinases that include the type I receptors BMPR1A and BMPR1B and the type II receptor BMPR2. These receptors are also closely related to the activin receptors, ACVR1 and ACVR2. The ligands of these receptors are members of the TGF-beta superfamily. TGF-betas and activins transduce their signals through the formation of heteromeric complexes with 2 different types of serine (threonine) kinase receptors: type I receptors of about 50-55 kD and type II receptors of about 70-80 kD. Type II receptors bind ligands in the absence of type I receptors, but they require their respective type I receptors for signaling, whereas type I receptors require their respective type II receptors for ligand binding. [provided by RefSeq, Jul 2008] (NCBI Entrez Gene Database, 657)
Set type: biological term
Association: gene-biological term associations from literature-supported statements describing functions of genes
Measurement: association by literature curation

Genes (9):
SMAD5, SP1, SMAD1, BMPR1B, PTEN, SMAD4, BMP2, BMPR1A, BMPR2
